Organism: Mus musculus
Source: miEAA, miRBase Cluster precursor

microRNAs (4):
mmu-mir-6973a mmu-mir-6974 mmu-mir-6975 mmu-mir-8094

microRNA set: chr17 35194972 35251405
